GO term: dGMP metabolic process
Species: Mus musculus
Database: Gene Ontology annotations
Description: The chemical reactions and pathways involving dGMP, deoxyguanosine monophosphate (2'-deoxyguanosine 5'-phosphate).
Identifier: GO:0046054
Synonyms: dGMP metabolism
Parent terms: is a purine deoxyribonucleotide metabolic process; is a purine deoxyribonucleoside monophosphate metabolic process
Child terms with annotated genes: dGMP catabolic process (11)
Aspect: biological process
Evidence codes: IEA electronic annotation; ISO sequence orthology

Genes annotated directly (2):
- Guk1 (guanylate kinase 1): involved in, ISO
- Nt5c2 (5'-nucleotidase, cytosolic II): involved in, ISO; IEA

Further genes annotated to more specific terms (10):
Dnph1, Gda, Nt5c, Nt5c1a, Nt5m, Pnp, Uox, Urad, Urah, Xdh
